# oxidoreductase activity, acting on the ch-nh group of donors

Organism: Homo sapiens
Source: Harmonizome dataset GO Molecular Function Annotations
Set type: molecular function
Association: gene-molecular function associations from curated gene annotations
Measurement: association by literature curation

Catalysis of an oxidation-reduction (redox) reaction in which a CH-NH group acts as a hydrogen or electron donor and reduces a hydrogen or electron acceptor. (Gene Ontology, GO_0016645)

Genes (27):
- AASS (aminoadipate-semialdehyde synthase)
- AIFM2 (AIF family member 2, ferroptosis suppressor)
- ALDH1L1 (aldehyde dehydrogenase 1 family member L1)
- ALDH1L2 (aldehyde dehydrogenase 1 family member L2)
- ALDH4A1 (aldehyde dehydrogenase 4 family member A1)
- BLVRB (biliverdin reductase B)
- CRYM (crystallin mu)
- DHFR (dihydrofolate reductase)
- DHFR2 (dihydrofolate reductase 2)
- DMGDH (dimethylglycine dehydrogenase)
- ETFDH (electron transfer flavoprotein dehydrogenase)
- MTHFD1 (methylenetetrahydrofolate dehydrogenase, cyclohydrolase and formyltetrahydrofolate synthetase 1)
- MTHFD1L (methylenetetrahydrofolate dehydrogenase (NADP+ dependent) 1 like)
- MTHFD2 (methylenetetrahydrofolate dehydrogenase (NADP+ dependent) 2, methenyltetrahydrofolate cyclohydrolase)
- MTHFD2L (methylenetetrahydrofolate dehydrogenase (NADP+ dependent) 2 like)
- MTHFR (methylenetetrahydrofolate reductase)
- NOXRED1 (NADP dependent oxidoreductase domain containing 1)
- PAOX (polyamine oxidase)
- PIPOX (pipecolic acid and sarcosine oxidase)
- PRODH (proline dehydrogenase 1)
- PRODH2 (proline dehydrogenase 2)
- PYCR1 (pyrroline-5-carboxylate reductase 1)
- PYCR2 (pyrroline-5-carboxylate reductase 2)
- PYCR3 (pyrroline-5-carboxylate reductase 3)
- QDPR (quinoid dihydropteridine reductase)
- SARDH (sarcosine dehydrogenase)
- SMOX (spermine oxidase)

Link: http://amigo.geneontology.org/amigo/term/GO:0016645
